Organism: Drosophila melanogaster
Source: Gene Ontology annotations
Aspect: molecular function
Evidence codes: IDA direct assay

Genes annotated directly (1):
- mts (microtubule star): enables, IDA PMID:18256265

Further genes annotated to more specific terms (41):
- CanB (Calcineurin B)
- CanB2 (Calcineurin B2)
- CG12620 (uncharacterized protein)
- CG13994 (uncharacterized protein)
- CG17124 (uncharacterized protein)
- CG2104 (uncharacterized protein)
- CG2685 (uncharacterized protein)
- CG32568 (uncharacterized protein)
- CG3626 (uncharacterized protein)
- CG4497 (uncharacterized protein)
- CG4733 (uncharacterized protein)
- CG6380 (uncharacterized protein)
- CG8509 (uncharacterized protein)
- CG9578 (uncharacterized protein)
- Cnep1r1
- Cnep1r2
- CycG (Cyclin G)
- Dd (Dullard)
- endos (endosulfine)
- flfl (falafel)
- fmt (fiery mountain)
- I-2 (Inhibitor-2)
- I-3 (Inhibitor-3)
- I-t (inhibitor-t)
- IntS6 (Integrator 6)
- Mbs (Myosin binding subunit)
- MYPT-75D
- NiPp1
- Patj (patj)
- Pp2A-29B
- PPP1R15
- PPP4R2r
- PPYR1
- Ptpa
- sds22 (sds22)
- sra (sarah)
- Tap42 (Two A-associated protein of 42kDa)
- tws (twins)
- uri (unconventional prefoldin RPB5 interactor)
- wdb (widerborst)
- wrd (well-rounded)

GO term: phosphatase regulator activity
Binds to and modulates the activity of a phosphatase, an enzyme which catalyzes of the removal of a phosphate group from a substrate molecule.
Identifier: GO:0019208
Parent terms: is a enzyme regulator activity
Child terms with annotated genes: phosphatase activator activity (10); phosphatase inhibitor activity (13); protein phosphatase regulator activity (39)
